Organism: Mus musculus
Source: miEAA, NPInter mature

microRNAs (2):
mmu-miR-182-5p, mmu-miR-96-5p

microRNA set: Arf4
